Cataract total congenital
Homo sapiens, Enrichr library Rare Diseases AutoRIF ARCHS4 Predictions

Set type: genes associated with a disease
Resource: https://amp.pharm.mssm.edu/geneshot/

Genes (200):
SQSTM1, SLC12A4, SCRIB, CAPNS1, CLCN7, OGDH, SUPT6H, SLC38A10, OGFR, FAM20C, NACC1, BOK, ACP2, SEC61A1, NAGLU, ENG, ITGB5, TMBIM1, C2, OSGIN1, SLCO2B1, SLC27A4, AGPAT3, FBXW5, SLC4A2,
INF2, PNPLA6, FURIN, CDC37, SELENOP, CYFIP1, AKT1S1, ACADVL, CLPTM1, LDHD, SURF4, PLOD3, SORBS3, ERF, BSG, TOM1, PSAP, SMG5, NCOR2, NUCB1, PLCB3, TJP2, TSPAN4, GIPC1, PRKCSH,
ALDH4A1, LRRC59, MOGS, TBC1D9B, RUSF1, STAB1, PDXK, CLUH, ILRUN, LMNA, DVL1, ATRN, SDF4, C3, LRP5, GAA, ADAM15, CRAT, DVL3, CTSD, PLEKHM2, ISOC2, PLXNB2, MAP4, TAOK2,
P4HB, PSMD3, CTSZ, LONP1, PPP1R12C, SPSB1, GNB2, GRN, HDLBP, PTPN23, PCK2, FLII, MAPKAPK2, TMEM259, LAMB2, TPD52L2, INPPL1, PLXND1, SPHK1, CERS2, KIF1C, RAB5C, MAFK, BLTP2, TTYH3,
RAB35, NOMO1, POR, AP3D1, SLC39A7, BCAR1, GRINA, AKT1, PC, SCAF1, RRBP1, SRC, EIF4G1, CDK16, KIAA2013, GALNT2, RPTOR, PHRF1, IRAK1, COPG1, MAN2B1, SNX33, AMDHD2, LASP1, RAB3IL1,
PRRC2A, PI4K2A, CTSB, ZNF768, PACSIN3, WDR81, CDC42BPB, ARHGEF11, AP1B1, CENPB, ACTN4, ESRRA, PXDC1, NIBAN2, MYO1C, TPRA1, MFN2, LAMP1, PIEZO1, MINK1, VAC14, INTS1, NELFB, MAFG, ZNF865,
CALR, DNM2, PPARD, MAN1B1, DAPK3, CHMP4B, ABHD12, TMEM63B, PCYT2, ZDHHC5, APH1A, NFE2L1, BAG6, FCGRT, UPF1, PRKACA, NOMO2, GANAB, SHB, CYP27A1, NDST1, ANKRD52, DLST, SZRD1, CPTP,
ARHGEF10L, NPLOC4, DAG1, ACO2, CARM1, ABCD1, PTPA, CD81, CTNNA1, NECTIN2, NOP9, ANAPC2, PCNX3, TNS3, GAK, CNOT12, USF2, MGAT4B, TRIP10, CDC42EP1, FASTK, TPCN1, MGAT1, FHOD1, ARFGAP1
